ZNF200 (zinc finger protein 200)
Homo sapiens, ChEA3 tissue library, hematopoietic

Content: genes co-expressed with the factor in samples of this tissue

Co-expressed genes (300):
HYAL4, FGF13, MYO15A, CA5A, GNAL, DOCK8-AS1, SYTL2, CHST6, CYP3A5, ARPIN, ZNF486, CNDP1, MOBP, ZNF519, RIMS2, EML1, ADGRF1, RDH16, RP11-111M22.2, HTRA4, SHISA9, CCDC90B, ZBTB8B, CACNG8, IGHVII-30-43,
ADGRG2, SOX13, FAM228B, GEMIN6, SSTR2, MDS2, ZNF554, STAP2, DACT3, ERBB2, IYD, PKD1L2, PLPP2, TMEM266, ZFR2, TRIM73, TSPAN10, L2HGDH, FBXO48, SAG, EMP2, WTIP, ZNF382, SLC14A2, CACNA1A,
TMPRSS4, KCNH6, SCRG1, RP11-286N22.8, TACC2, C4orf36, SPTLC3, CATSPERG, SLC1A6, LIPG, TLCD2, MIPOL1, ZNF713, ADAMTS4, CHST12, PDE4C, CFAP221, DRAXIN, FITM2, RBM22P2, CCR4, ETFBKMT, DISP2, MGAT4C, KB-1980E6.2,
GSDMA, GGT6, ACBD7, PPP5D1P, MAST1, SH2D3A, CYP4F8, SYNPO2L, SLC35E3, GJC1, SCN3B, HAMP, GPR157, ZBTB8A, TFAP4, ATP6V0D2, HSD17B2, MARVELD3, PSPN, CTB-159G17.3, SPIRE2, ARL10, AC005281.1, ADCY2, HES2,
NOS1, BMPR1A, CDKL5, EFCAB3, TCF23, HUNK, STOML1, ADAM29, RP11-536C10.3, RP11-153I24.5, GPR85, ZNF716, ZNF674, PCDHB1, ADAMTSL3, FBXO15, REXO1L1P, MOGAT3, TERB1, EFCAB11, ZNF556, VSTM4, KCNJ6, AC073065.3, IGHVII-23-1,
ZNF70, NR1I3, COLEC12, MPLKIP, WDPCP, ZNF850, MTRFR, SCIN, GALR1, GHR, STMND1, SLC52A1, GNRHR2, SLFN12L, SPATA6L, KCNA7, CYP3A43, TNFRSF9, ZNF114, KIAA2012, MYH7B, SLC16A10, PLA2G4C, TRIM72, CCDC198,
RILPL1, ZDHHC24, ZSWIM1, DNAL1, WDR31, ZNF483, AC156455.2, CHST5, TMEM45B, ZNF774, KIF6, HAP1, CNKSR3, RND1, ADAMTS16, NPFFR1, MS4A10, FBXO27, SYT12, MIR9-1HG, INTU, DENND2A, ZNF383, SLC29A4, FBXW10,
KLRD1, C15orf40, HCAR1, ADIPOQ, WFDC1, MAS1, SLC7A14, RP11-231P20.2, MIOX, RAD51D, ZNF793, KIR3DX1, RBFOX3, TMEM134, ZNF843, GDA, PTPN3, CEACAM19, H2BC26, C4BPB, KLB, OPHN1, USHBP1, C5AR2, ZNF385C,
ANKS1B, KIAA1328, CPT1C, GREB1, ZFP14, PDP2, CYP27C1, RP11-386I23.1, HTN1, IZUMO2, CCDC30, GTF2IRD2, IFT22, TSLIG3C, PHLDB1, PCDHA10, CHDH, KCNJ5, SLC19A4P, RPAP2, KLHL35, HMGB1P39, SIGLEC11, SERAC1, TMEM130,
BCAS4, RPS6KL1, AACS, MOCS3, PTGR2, LRRC10, TCTN1, CSPG4P12, GADL1, NANOG, RP11-455G16.1, AVIL, PTGIR, LINC03042, AC004824.1, AC004824.2, CTRC, SLC28A2, STPG1, MAPK13, FUT2, CYP4F11, KCNK6, MRPS17P1, AC019070.1,
SLC51A, CFAP92, GABRG3, ANKRD30B, NKPD1, MRPS5, FBXL18, P2RX5-TAX1BP3, PROSER3, ABAT, PCDHA4, IGHVII-28-2, ZIM3, ABCC9, LRRC37A7P, C2orf92, ARHGAP28, FOXL2NB, ABHD1, RP11-648O15.1, SPACA9, TRIM16L, GSDMB, CFAP251, SEC14L6,
ABCA8, ASPA, DMKN, FGFR2, ELOC, CDC20B, MANSC1, RP11-310N16.1, ONECUT3, DFFB, ABCA9, PDE6A, RP11-624J6.2, AC016712.1, AC074019.2, CFAP69, SCD5, RP11-331G2.6, ERCC4, ITIH5, YIPF4, ATCAY, TMEM120B, DSG3, AP4S1
